Organism: Arabidopsis thaliana
Source: Gene Ontology annotations
Aspect: biological process
Evidence codes: IBA biological aspect of ancestor; IDA direct assay; IEA electronic annotation; IGI genetic interaction; IMP mutant phenotype; ISS sequence or structural similarity

Genes annotated directly (51):
- ABCI7 (non-intrinsic ABC protein 6): acts upstream of or within, IMP PMID:15710401
- ACDO1 (Protein kinase superfamily protein): involved in, IMP PMID:22447966
- ALB3 (63 kDa inner membrane family protein): acts upstream of or within, IMP PMID:18764927 | involved in, IBA
- ALB4 (OxaA/YidC-like membrane insertion protein): involved in, IBA
- APG2 (Sec-independent periplasmic protein translocase): acts upstream of or within, IMP PMID:11526245 | involved in, IBA
- APG3 (Peptide chain release factor 1): acts upstream of or within, IMP PMID:17450416 | involved in, IBA
- AT1G28530 (deneddylase): acts upstream of or within, IMP PMID:24663344
- AT1G56190 (Phosphoglycerate kinase family protein): acts upstream of or within, IGI with PGK1 PMID:30834637 | involved in, IEA
- AT2G04540 (Beta-ketoacyl synthase): acts upstream of or within, IMP PMID:28202596
- AT2G31690 (alpha/beta-Hydrolases superfamily protein): acts upstream of or within, IDA PMID:17259290
- AT3G22690 (LOW protein: PPR containing-like protein): acts upstream of or within, IMP PMID:14576160
- AT3G58830 (haloacid dehalogenase (HAD) superfamily protein): involved in, IMP PMID:27541283; IMP PMID:27614107
- AT3G61320 (Bestrophin-like protein): acts upstream of or within, IMP PMID:27216227
- AT4G13200 (uncharacterized protein): acts upstream of or within, IMP PMID:30976809 | involved in, IEA
- AT5G03900 (Iron-sulfur cluster biosynthesis family protein): involved in, IMP PMID:41086111
- AT5G08050 (wiskott-aldrich syndrome family protein, putative (DUF1118)): acts upstream of or within, IMP PMID:27600538
- AT5G19540 (thermosome subunit gamma): acts upstream of or within, IMP PMID:29312395
- AT5G60335 (hydroxyacyl-thioester dehydratase type-like protein): acts upstream of or within, IMP PMID:28202596
- CAS1 (cycloartenol synthase 1): acts upstream of or within, IMP PMID:18287026
- CLC-E (chloride channel E): acts upstream of or within, IMP PMID:26904077
- CPFTSY (signal recognition particle receptor protein, chloroplast (FTSY)): acts upstream of or within, IMP PMID:18764927
- EDA3 (DnaJ/Hsp40 cysteine-rich domain superfamily protein): acts upstream of or within, IMP PMID:27047527
- EGY1 (Peptidase M50 family protein): acts upstream of or within, IMP PMID:15659096
- EMB1303 (embryo defective 1303): acts upstream of or within, IMP PMID:19581937 | involved in, IBA
- EMB269 (GTP1/OBG family protein): acts upstream of or within, IMP PMID:20408996
- emb2737 (embryo defective 2737): acts upstream of or within, IMP PMID:28008672
- FZL (FZO-like protein): acts upstream of or within, IMP PMID:16617119 | involved in, IBA
- GP ALPHA 1 (G protein alpha subunit 1): acts upstream of or within, IMP PMID:19228339
- KCO6 (Ca2+ activated outward rectifying K+ channel 6): acts upstream of or within, IMP PMID:24009357
- MGD1 (monogalactosyl diacylglycerol synthase 1): acts upstream of or within, IMP PMID:17940034
- MGT10 (magnesium (Mg) transporter 10): acts upstream of or within, IMP PMID:28989088
- NAP7 (non-intrinsic ABC protein 7): acts upstream of or within, IMP PMID:15184673
- NOA1 (P-loop containing nucleoside triphosphate hydrolases superfamily protein): acts upstream of or within, IMP PMID:18469163
- NPQ4 (Chlorophyll A-B binding family protein): acts upstream of or within, IMP PMID:21919982
- NSI (nuclear shuttle interacting): acts upstream of or within, IMP PMID:35792507
- PBCP (Protein phosphatase 2C family protein): acts upstream of or within, IMP PMID:22706287
- PDE149 (integral membrane TerC family protein): acts upstream of or within, IMP PMID:18429937 | involved in, IBA
- PGK1 (phosphoglycerate kinase 1): acts upstream of or within, IGI with AT1G56190 PMID:30834637 | involved in, IEA
- PGP1 (phosphatidylglycerolphosphate synthase 1): acts upstream of or within, IMP PMID:27047516 | involved in, IMP PMID:12609031; IMP PMID:24632290
- PLSP1 (plastidic type i signal peptidase 1): acts upstream of or within, IMP PMID:16275749; IMP PMID:20097790 | involved in, IBA
- Plsp2A (Peptidase S24/S26A/S26B/S26C family protein): involved in, IBA
- PSB29 (photosystem II reaction center PSB29 protein): acts upstream of or within, IMP PMID:15516501 | involved in, IBA
- PTAC14 (plastid transcriptionally active 14): involved in, IMP PMID:22010110; IBA
- PTAC4 (plastid transcriptionally active 4): acts upstream of or within, IMP PMID:11274447 | involved in, IBA
- PTAC7 (plastid transcriptionally active7): involved in, IMP PMID:23082802
- RPL21C (Ribosomal protein L21): acts upstream of or within, IMP PMID:22105802
- SCY1 (SECY homolog 1): acts upstream of or within, ISS PMID:21051552
- SCY2 (SecY protein transport family protein): acts upstream of or within, IMP PMID:28213560 | involved in, IBA
- SKL1 (shikimate kinase like 1): acts upstream of or within, IMP PMID:19057671
- TPP (thylakoid processing peptide): involved in, IBA
- VAR2 (FtsH extracellular protease family): acts upstream of or within, IMP PMID:10849347

GO term: thylakoid membrane organization
A process that is carried out at the cellular level which results in the assembly, arrangement of constituent parts, or disassembly of the thylakoid membrane.
Identifier: GO:0010027
Synonyms: thylakoid membrane organisation
Parent terms: is a plastid membrane organization
